protein kinase A binding
Caenorhabditis elegans, Gene Ontology annotations

Binding to a protein kinase A.

Identifier: GO:0051018
Synonyms: PKA binding
Parent terms: is a protein binding
Child terms with annotated genes: protein kinase A catalytic subunit binding (1); protein kinase A regulatory subunit binding (2)
Aspect: molecular function
Evidence codes: IBA biological aspect of ancestor

Genes annotated directly (3):
- lelo-1 (GSKIP domain-containing protein): enables, IBA
- Y43F8B.2 (GSKIP domain-containing protein): enables, IBA
- C06A12.3 (GSKIP domain-containing protein): enables, IBA

Further genes annotated to more specific terms (3):
- C04G6.4 (Protein TIC)
- wve-1 (WH2 domain-containing protein;Wiskott-Aldrich syndrome protein family member)
- kin-2 (cAMP-dependent protein kinase regulatory subunit)
